Organism: Mus musculus
Source: ChIP-Atlas target genes
Method: ChIP-seq peaks within 1 kb of the transcription start site, averaged over public experiments; at most 1,000 genes are listed

Genes ranked by mean peak score (999):
H2-Q9, H2-Q7, Alg9, Erap1, Zfp943, Zfp942, Zfp944, Zfp758, Usf1, Gbp7, Kynu, H2-Q8, H2-Q6, H2-Q4, Clic5, Psmb8, Cybc1, Tlr4, Cnot8, Faxdc2, Parp11, Mpeg1, Filip1l, Il18, Bco2,
Slc15a3, Phf14, Phf11b, 9930111J21Rik2, Gbp3, Dapp1, Cd53, Zeb2, Rchy1, Phf11a, 9930111J21Rik1, Tnfsf13b, Apba1, Irf5, Casp8, Mcub, Irgm2, H2-K1, Fam168a, Gm5431, Atad2b, Wdfy4, Igtp, Naip2, Tlr11,
Slfn5, Sh2b3, Gpr18, Rhpn2, Pf4, Gns, Psmb10, Tapbp, Naip5, H2-L, H2-D1, H2-T22, Gm6034, Rinl, Gm12250, H2-T10, Dennd4b, Ppfibp2, Oasl1, Ptk2, Tapbpl, Klri2, R3hdm2, Rbm43, Naip7,
Naip6, Nat2, Zfp385a, Socs1, Clasp1, Asmt, Cnpy3, Tlr6, Plpp1, Ap1s3, Clec4a1, Tlx1, Gripap1, Tmem229b, Nmi, Napsa, Ifit1bl2, Ifit1, Klrk1, Icam1, Srp54b, Tbrg1, Cd274, Tnni2, Eif4e3,
Sgk2, Phf11d, Oas1c, Oas1b, Gpr68, Esyt1, Lmo2, Cnp, Nlrp1b, Slc14a1, Tor1aip2, Tor1aip1, Fes, Tlr2, Exoc2, Samd9l, Kcnab1, Dido1, Itgax, Gid8, Shtn1, Vrk1, Ifnb1, Gse1, Zfp296,
Mrps28, H3c10, H2bc13, H2ac13, Irf2, Pik3cg, Gm7592, Arhgap22, Ddx60, Tlr9, Synj1, Ppm1m, Rbpms, BC035044, Timd2, Slamf6, Cfp, Naga, Bcl9l, Flt3l, Tagap, Cyrib, Wdfy3, Lgi4, Anks1,
Lat2, Tpgs1, Zmynd15, H2-T24, Rab43, Lsp1, Dpep2, Jdp2, Ercc6l, Spef1l, Zbtb32, Cdkl4, Bcap31, Ppm1k, Tnfaip8l3, Vps26a, Trim26, Inpp5f, Cyp4f18, Rin3, Pip4p1, Xrcc5, Cd84, Rnf38, Vps13b,
Unc93b1, Slc16a6, Arsg, Tgfb3, Anapc15, Bank1, Isg15, Got1, Cd300lf, Gimap6, Gatm, Lsg1, Bbs12, Ifit1bl1, Klrb1b, Oasl2, Chrdl2, Mog, Cyp46a1, Btc, Cfap58, Tmt1a, Casp1, Dek, Ankub1,
H2-M3, Rhebl1, Cep20, Nr3c1, Galnt9, Ifnlr1, Irgm1, Psap, Pgap6, Elmo1, Ctsc, Ctse, Rfx4, Cst3, Clec12a, Tmem219, Furin, Chid1, Sack1f, Pira6, Skap2, Slc25a25, Ppp1r21, Zc3h10, Pkdcc,
Ms4a14, Tasor2, Gbp9, Srpra, Foxred1, Pop7, Tut4, Inhba, Rab11fip1, Ehd1, Mbnl1, Erp29, Arid3b, Lgals8, Tmem150b, Isg20, Eppk1, Cetn4, Nup54, Ifi211, Rtp4, Marchf1, E2f1, Clec4a2, Itpripl1,
Ifitm6, Cenpa, Milr1, Phkb, Itfg1, Bod1l, Sp110, Pde1b, Trim56, Parvg, Trim12a, D16Ertd472e, Rnase6, Arl8b, Cd40, H2-Aa, Cmtm7, Pfpl, Yipf1, Ralb, Sspn, Nub1, Tnfsf15, Khdc4, Elf1,
Atp2c1, Nlrp3, Scrt2, Nrp1, Pira7, Pira4, Pira11, Gm14548, Pira2, Mab21l3, Rbck1, Casp2, Fhip1b, Fus, Cmpk2, 9430069I07Rik, Lpxn, Eogt, Cmtm3, Atox1, Man2b2, Pirb, Rassf1, Sphk2, Trappc14,
Fyb1, Haao, Mx2, Lair1, Traf3ip3, Cyth1, Cd74, Arid5a, Pira1, Pik3r5, 1700030J22Rik, Slc45a4, Prex1, Ywhag, Fcer1g, Arhgap17, Hc, Prkrip1, Slc2a6, Whamm, Erlin2, Resf1, Asap1, Arg1, Syce1l,
Picalm, Slc43a2, Txndc15, Nckipsd, Jtb, Tmem87a, Ganc, Atp6v0a1, Rab39a, Phc2, Hcls1, Trim35, Preb, Spsb3, Nubp2, Wfdc17, Gabpb2, Gins3, Agmo, Comt, Ccl22, Parp9, Dtx3l, Aoah, Sh3bp4,
Slc4a4, Khdrbs1, Mef2c, BC147527, Abraxas2, Nptn, Zcchc4, Rabgap1l, Mtmr14, Flt4, Parp14, Esyt3, Spata6, Madd, Slamf8, Zfp111, Trim21, Tlr3, Bcl2a1d, Arhgap9, Gpr31b, Ddx23, Elmod2, Nceh1, Tomm5,
Etv6, Spire2, Ly86, Dnajc10, Mocos, Socs5, Uba7, Samsn1, Havcr1, Treml6, Nckap1l, Pla2g4a, Churc1, Foxb2, Ktn1, Fxyd2, Gstcd, Adck1, Smpd3, Dusp28, Dhrs9, Gm38510, Chmp4b, Bfsp2, Setd1b,
Rfesd, Gtf2ird1, E2f8, Or2d2b, Mx1, Vav3, Hmgcl, Rhoh, Dmpk, Or4e2, Gosr2, Nampt, Trim25, Ciita, Zfp945, Ccdc180, Grk3, Sh3tc1, Taf11, Snx30, Gsto2, Tap2, Herc6, Smg1, Zbp1,
Rpl37, C1qb, Il27, Ifi35, Tmem156, Ncf4, Cox18, Fam219a, Dnai1, Zcwpw2, Gpatch2l, Rnf213, Timmdc1, Bcl2a1b, Ptcd1, Cpsf4, Actr2, Gm8439, Xaf1, Tmcc3, P2ry13, Fam50b, Tgtp2, Fam117b, Mavs,
Bglap2, Azi2, Zup1, Gatb, Slc7a7, Fndc7, Mmp12, Trim12c, Eipr1, Mrpl52, Slc31a2, Pold4, Or2d2, Tox4, Rab2b, Cep350, Sema4a, Apoe, Bcl2a1a, Lrrc69, Mat2b, Trem2, Cenpu, Gmppb, Slc6a12,
Med4, Cxcl10, Rufy1, Arhgap25, Or10aa3, Acox3, Pycard, Cxcl9, Catsperg1, Cebpg, Smg5, Entpd5, Bbof1, Gbp4, Mterf2, Ifi204, Tmem79, Ppp1r11, Ifit3b, Zfyve1, Washc4, Sipa1l1, Ubn2, Arhgap11a, Rgs12,
Pdcd6ip, Nfam1, Tas2r138, Pomp, Aldh3b1, Tet3, Spaca9, Tmem167b, Gbp2, Il12rb1, Trim7, Plin2, Mfap3, Fam114a2, Tsen54, Caskin2, A530064D06Rik, Ifna14, Snx10, Zfp90, Cbl, Cyp27a1, Nqo2, Ogfr, Cilp2,
Reep5, Fgd2, Psma5, Hjurp, A730008H23Rik, N4bp2l1, Pcyt1b, Il18bp, Parp12, Zfp84, Rheb, Mob3b, Lsr, Fam187b, Trim30a, Rgs14, St6galnac4, Slc35h1, Atp2a2, Katna1, Tuba3b, Psma4, AY074887, Tlr5, Anxa7,
Dynlt4, Mterf1b, Polr2g, Gm6712, Lims1, Parp10, Bst2, Kmo, Ctps2, Oas3, Got2, Ffar2, Mtbp, Mrpl13, Sharpin, Maf1, Daxx, Denr, Acsl5, Slfn8, Mterf1a, Lrr1, Hps4, Rnf31, Psme2,
Cttn, Fyn, Tars2, Zfp513, Mbtd1, Herc3, Wdr25, Wars1, Vcpip1, Gtf3c6, Cyld, Tlr12, Hpgds, Osbp2, Ctss, Cep120, Itgal, Gstt3, Adar, Tmem33, Igsf8, Cln3, Apobr, Trim30d, Bcl2a1c,
Sri, Folr2, Cd37, Atp8b2, Odc1, Ugt1a7c, Parp4, Zfp287, Pea15a, Ptp4a2, Ifit3, Pfkp, Zmynd10, Bst1, Rbm47, Jaml, Tmem100, Armc8, Synpo, Plekhg5, Zfp180, Slc11a1, Tmem181a, Inip, Trim5,
Ggps1, Cyp4v3, Golim4, Gdpd5, Arid4b, Clec4b1, Lcor, Slc39a13, Egln2, Rac2, P2rx4, Mis18a, Patz1, B230307C23Rik, Rbm11, Pacsin2, Hif1a, Cpsf3, Atp8b4, Samd4, Sgk3, Ube2j1, Bbc3, Ctsz, Capn10,
Nip7, Cog8, Pdzd9, Gm12185, Zfp91, Tnfrsf1b, P2ry12, P2ry14, Rps12, Rps19, Trip12, Alox8, Synj2, Zfp706, Cd8a, Fbxo36, Usp18, Sppl2a, Ido1, Rnf10, Phyh, Ifih1, Gbp5, Pafah1b3, Trim34a,
Fcrl1, Gls, Psmc5, Ftsj3, Psmg4, Dclre1c, Csf2rb, Suco, Cyp2s1, Irag2, G3bp2, Arhgap30, Pdlim2, Laptm5, Clec7a, Ferry3, Zfp382, Ulbp1, Cfap92, Adck5, Nlrp1a, Dcp2, Atxn7l1, Cdca4, Itgb1bp1,
Rab32, Pcbp2, Ear3, Ear12, Tuba4a, Klk1b16, Klk1b11, Tasl2, Unk, Dusp11, Arsi, Slc37a2, Xpo6, Zfp62, Scd4, Slc35e3, Eps15, Cd14, Nek9, Cdc42ep4, Uso1, A130010J15Rik, Crppa, Abca3, Abca17,
Srsf2, Mfsd11, Hivep1, Mov10, Pigv, Gm17455, Ctrc, Cisd3, Map4k1, Eif3k, Orai3, Asgr2, R3hcc1, Cast, Cfh, Wdr86, Slfn2, Eef2k, Zfp719, Ints10, Spty2d1, Lrrk2, Ppp1r15b, Ccdc12, Pmvk,
Sirpa, H4f16, Or10aa1, Aasdh, Timd4, Lipe, Map2, Rad51ap1, Clec2f, Csta2, Trmt112, Prdx5, Ccdc134, Gm5165, Lpar5, Zfp658, Serpinb9, Lman2l, Scimp, Tpt1, B2m, Ints6, Gm38396, Cytip, Mak,
Slc25a45, Bcl2l14, Tmem140, F2, Krcc1, Atrnl1, Cln5, Zfp710, Sulf2, Epsti1, Casp8ap2, Zmynd8, Zc3hav1, Aftph, Serinc2, Nae1, Ca7, Sucnr1, Mctp1, Taf5, Fcgr2b, Smim14, Naaa, Fcf1, Arel1,
Nsmce4a, Zfp740, Trpv2, Tti2, Fam222b, Kansl3, H2-Q10, Tamalin, Disc1, Slc39a1, Cpq, Nfkbie, Kctd17, Arhgdia, Tut7, Inpp5d, Psme1, Septin7, Arih2, Slc22a15, Nfatc2, Cd82, Leprotl1, Ampd3, Ppil3,
Nif3l1, Zfp456, Zfp367, Rhog, Max, Ankfy1, P2rx7, Mlkl, Prr13, Bmyc, Syk, Rgs18, Rarb, Eaf2, Cd300a, Ube2k, Plekha1, Plcd1, Bmf, Nccrp1, Bak1, Dcaf1, Syvn1, Slc18a1, Atp6v1b2,
Zfp97, Actr3, Stat2, Cybb, Afg2a, Nudt6, Nsd2, Pik3cd, Slc10a7, Rbmxl1, Igsf9, Atad1, H4c1, Dnajb6, Rps20, Pdlim3, Pwwp2b, Adam19, Ly6e, Lrif1, H3c1, Bglap, Atxn3, Arpc3, Ncln,
Cysltr1, Dnase1l3, Ift22, Itga2b, Htr7, Galnt10, Ibtk, Sp100, Cldn10, Gpcpd1, Vta1, Tap1, Rab11b, Psmb9, Zfp869, Klk1b1, Gm19774, Ndrg1, Slc4a11, Bcdin3d, Zfp746, Cyp8b1, Siglecf, Slc46a3, Bid,
Slc25a17, Wdr3, Itgb2l, Psmb4, Hspa4, Ctso, Zcchc7, Zkscan6, Tnfaip3, Psen1, Rai1, Phospho2, Cfap210, C1qa, Evl, Dhx34, Hsp90ab1, Ncor2, Mad2l2, Nuggc, Zfp809, Ifngr1, Dgat2, Gpr108, Ptprc,
Gm33989, Hfe, H4c14, Hmga1b, Hmga1, Ostf1, Nmrk1, Fam53c, Bin2, Wfdc21, Clec1a, Ccrl2, Pnp, Tdrd3, Zfhx2, Syne2, H4c3, Tjp3, Mrpl28, Pgghg, Arhgef6, Crem, Tomt, Dagla, Nadk2,
Rab21, Cd164, Ccndbp1, Swsap1, Adra1a, Tor1a, Or52b3, Wwox, Eml4, Atxn7l3, Ppp4r3b, Bbs10, Cflar, Ly96, Palb2, H2-T23, Dctn5, Tnfaip8, Tnf, Csf2ra, Tmed5, Ccdc18, Rps3, Sepsecs, Cd5,
Rapgef6, Qki, Blvrb, Top3a, Smcr8, Dock10, Casp9, Itgav, Rap1b, Vps41, Gm11545, Lcp1, Zcchc13, Ints14, Kazn, Spop, Tmem192, Ube2q1, Selplg, Rnf180, Tmx3, Blnk, Grcc10, Fam53a

Factor: Irf8 (interferon regulatory factor 8)
